Organism: Homo sapiens
Source: DSigDB
Evidence: text mining of abstracts

Genes named with it (43):
- IFNB1 (interferon beta 1): PMID 24477087, 20163990, 19614963, 22513956, 23618062, 25062935
- ABCC2 (ATP binding cassette subfamily C member 2): PMID 24806238, 22504332, 20663976, 20663976, 23605127
- CD8A (CD8 subunit alpha): PMID 21388928, 24922824, 21823507, 21414846, 25097053
- ATP8A2 (ATPase phospholipid transporting 8A2): PMID 20053711, 20398695, 22230350, 24744896, 22461428, 21445527
- IGLL1 (immunoglobulin lambda like polypeptide 1): PMID 21828188, 23386281, 24513464, 22462809, 21796713
- CD34 (CD34 molecule): PMID 23382996, 22344402, 20697223, 21392766, 20462761, 20007759
- RPN2 (ribophorin II): PMID 20230637, 20716333, 24717541, 24593856, 20815809, 21995302
- MMP9 (matrix metallopeptidase 9): PMID 20035078, 22787045, 20872251, 20872251, 20708474, 20442371
- ITGB2 (integrin subunit beta 2): PMID 21215542, 23835903, 20957518, 21205592, 24814325
- SLC25A16 (solute carrier family 25 member 16): PMID 24872113, 23403397, 23720101, 24029057, 20621729, 23815852
- CD68 (CD68 molecule): PMID 22723500, 24604297, 20007759, 23903870, 22087457
- SCD (stearoyl-CoA desaturase): PMID 24029371, 24461053, 22498326, 22365425, 23860892, 22153127
- AZIN1 (antizyme inhibitor 1): PMID 20646887, 23089306, 23749224, 22297185, 21507591, 25073247
- SLC25A20 (solute carrier family 25 member 20): PMID 20369788, 24086700, 21562271, 24447580, 21742378, 21502768
- ALB (albumin): PMID 21194625, 21194625, 24407461, 21413067, 21435811, 24072533
- PRDX2 (peroxiredoxin 2): PMID 20529092, 21633358, 21753024, 23964684, 23964684
- IL6 (interleukin 6): PMID 22562290, 22562290, 23257175, 20102371, 20102371, 21962261
- CAD (carbamoyl-phosphate synthetase 2, aspartate transcarbamylase, and dihydroorotase): PMID 24922924, 23558217, 21664778, 22664364, 23236382, 20142053
- GNPTAB (N-acetylglucosamine-1-phosphate transferase subunits alpha and beta): PMID 23574733, 24086074, 21270103, 23803259, 23462786, 21068530
- CSF2 (colony stimulating factor 2): PMID 23988614, 19177251, 22268089, 21576686, 22173753, 22271155
- HBB (hemoglobin subunit beta): PMID 21039815, 21158321, 21947298, 24050721, 24505222, 24886403
- TYRP1 (tyrosinase related protein 1): PMID 20529092, 20529092, 24107839, 20100462, 22153127, 21562271
- CNR1 (cannabinoid receptor 1): PMID 20229879, 21364268, 24006356, 20110372, 20638210, 23236382
- HYCC1 (hyccin PI4KA lipid kinase complex subunit 1): PMID 22526270, 22790293, 24281023, 22297185, 22700119
- TNF (tumor necrosis factor): PMID 23559429, 23292766, 24565655, 21292125, 20430497, 22447464
- MMEL1 (membrane metalloendopeptidase like 1): PMID 19141485, 21487219, 19962723, 20122276, 20122276
- SCARNA5 (small Cajal body-specific RNA 5): PMID 22709587, 22849307, 23978076, 23563908, 23232276, 21813738
- PALLD (palladin, cytoskeletal associated protein): PMID 22092922, 22918429, 21921851, 24141516, 22442041, 24077584
- GRDX (Graves disease, susceptibility to, X-linked): PMID 24060901, 23004325, 23815852, 24078325, 23745776, 22195491
- ETFB (electron transfer flavoprotein subunit beta): PMID 20004070, 22898199, 22937478, 21732989, 21857403, 20374498
- IFNA1 (interferon alpha 1): PMID 24625687, 21865211, 21575634, 23632946, 19846185
- EREG (epiregulin): PMID 21823974, 21539398, 22223372, 24027072, 25097053, 24677855
- MPO (myeloperoxidase): PMID 22457780, 21558403, 21487219, 23233799, 21962261, 21292125
- ACE (angiotensin I converting enzyme): PMID 21845340, 23125292, 21823507, 24627717, 21445527, 25097053
- PLXNA3 (plexin A3): PMID 21724347, 23356963, 20032144, 20965679, 24332848, 22675963
- MTR (5-methyltetrahydrofolate-homocysteine methyltransferase): PMID 22138119, 21960001, 22513514, 22218466, 21274685, 20813778
- INS (insulin): PMID 20703848, 21861290, 21846756, 21734156, 22055847
- CD4 (CD4 molecule): PMID 21388928, 24922824, 21840066, 21823507, 21414846, 25097053
- TRAPPC9 (trafficking protein particle complex subunit 9): PMID 20872081, 22210333, 23473444, 23618062, 23035964, 22260266
- TRPC5 (transient receptor potential cation channel subfamily C member 5): PMID 20100462, 22461428, 21742378, 21753024, 21753024, 19725917
- SERPINA5 (serpin family A member 5): PMID 24723232, 24135835, 22309452, 21347741, 21205592
- CYREN (cell cycle regulator of NHEJ): PMID 20212392, 20148251, 20432357, 20187184, 23741053, 23210601
- CACNA1S (calcium voltage-gated channel subunit alpha1 S): PMID 21374965, 20696128, 20696128, 20221273, 21633358, 21633358

Compound: GADOLINIUM
